Schwann cell development
Sus scrofa, Gene Ontology annotations

The process aimed at the progression of a Schwann cell over time, from initial commitment of the cell to a specific fate, to the fully functional differentiated cell. Schwann cells are found in the peripheral nervous system, where they insulate neurons and axons, and regulate the environment in which neurons function.

Identifier: GO:0014044
Parent terms: is a glial cell development; part of Schwann cell differentiation
Child terms with annotated genes: myelination in peripheral nervous system (10)
Aspect: biological process
Evidence codes: IEA electronic annotation

Genes annotated directly: involved in, IEA (5):
ERBB2, ERBB3, MAP2K1, MAPK3, RAF1

Further genes annotated to more specific terms (10):
- ADGRG6 (adhesion G protein-coupled receptor G6)
- ARHGEF10 (Rho guanine nucleotide exchange factor 10)
- CNTNAP1 (contactin associated protein 1)
- LGI4 (leucine rich repeat LGI family member 4)
- NDRG1 (N-myc downstream regulated 1)
- PALS1 (protein associated with LIN7 1, MAGUK p55 family member)
- PI4KA (phosphatidylinositol 4-kinase alpha)
- PRX (periaxin)
- SIRT2 (sirtuin 2)
- SOD1 (superoxide dismutase 1)
